Organism: Homo sapiens
Source: ChEA3 tissue library, muscle
Content: genes co-expressed with the factor in samples of this tissue

Co-expressed genes (300):
ARHGAP36, NNAT, PEG10, CAPN6, NRK, IGSF1, SLC15A2, ARK2C, ERBB3, CHODL, MYH3, PRND, EDA, PRR32, ARMCX4, MYL5, KRT39, PLAGL1, AC240274.1, IL17B, TSPAN12, MAGEL2, ITM2A, COL6A6, TPPP3,
MYH8, INS-IGF2, PLP1, CLCN5, PEG3, MYO16, SAGE2P, LSM3P3, TCEAL7, VWA5A, DBX1, PAFAH2, CALCR, KLHL13, OTOF, EMILIN3, KRT40, CNTNAP4, FGFRL1, TACR3, CA10, BRD3, OGN, DCAF12L2, KIF24,
GATM, ENPP6, C1QTNF3, GPC4, FNDC1, TTYH2, SQSTM1P1, LRTM1, PRDM11, IGDCC4, PROM1, SEMA6A, CSRNP3, DRD5P1, IL17RD, SHISA6, KCNE5, DCAF12L1, SEPTIN4, INKA2, ARVCF, SHANK1, C1QTNF2, WDR44, IL20RA,
ITGA9, ATP1B4, SDK2, C1orf105, TMEM26, MATN2, STAC, FTH1P22, APLNR, HRH3, TENM1, AUTS2, PARM1, SOSTDC1, MRAP2, PRTN3, FGF4, UGT3A1, SCN3B, CD34, KREMEN1, DIPK1C, NHSL1, PALM2AKAP2, PLCE1,
CCN3, NCOA1, MC5R, GCG, EFS, FAM171A2, NBPF1, NRXN1, ZNF135, ZNF704, CASD1, NDN, FXYD6, SEMA6D, PLPPR1, ANKRD50, GPR37, RIMKLB, DCX, RTN4RL2, SLC29A4, ASPN, FHDC1, MADCAM1, N4BP3,
MPO, COL27A1, PAX7, PCDH12, MSL1, NEURL1B, MAPK8IP1, PROKR1, ESYT3, GPX7, ADAM22, FZD10, HBG1, FAM81B, SRGAP3, ADCYAP1R1, GNB3, TIA1, AFAP1L1, TCAF1, KERA, COL21A1, GAS7, CETP, KCNMB2,
EPB41L3, MED12, DCHS2, COL20A1, CCDC8, RP11-196G11.1, ZNF334, TNMD, MAGED2, GNAS, POGZ, LMTK1, IL11RA, COL11A2, RPSAP63, AGTR2, ZNF711, DPYSL5, LCN10, NBPF11, HBG2, NID1, ZNF521, PRRT4, AQP12B,
BCL9, MEOX2, GALNT17, DNAH2, DCHS1, ZNF516, CACNG4, SCN7A, ATP9A, ZNRF3, EFCAB14, DNMT3A, TIMD4, CASQ2, SPRY1, RNF144A, CACNA1H, PUM2, RUNX1T1, GATA1, SCN11A, TTC28, PSEN2, HS6ST2, SCAPER,
MTHFR, ZNF436, MYO15B, KBTBD11, AVPR1B, LRIG1, PRRG3, ATF7, PRKACA, NCBP3, BCHE, BTRC, NACA, PRXL2A, ATXN7L3B, SP3P, RNF150, RTN4R, LRRC7, EHD4, TRIM10, RBFOX2, RNF217, RAP2C, PRRC2B,
TCF7L2, TSPAN18, LTK, AHDC1, NAV2, ASTN1, DSCAM, OCA2, CDKN1C, GRIA4, PPP1R9A, NPAS3, KCNF1, BCORL1, UNC5CL, DEFA3, EIF3L, ADGRL1, SETD5, LGI1, TLN2, DACH1, ATP1B2, PJA1, OLFML2A,
KCTD12, PRG3, TBC1D24, ERBB2, SLF2, MBTD1, BCAM, ARHGAP33, NECTIN1, NAB1, OIT3, PHC1, PNMA8A, UCMA, SLC7A10, OR5AK4P, EBF3, MTCL2, WSCD1, LUC7L3, LYVE1, DRD5P2, CACNA1G, PECAM1, CDH5,
HSPB2-C11orf52, ZSCAN18, RAB9B, CELF2, GSE1, ATP5PBP2, SPSB4, TCF12, GGA2, EGFL8, CTD-2545G14.7, EIF3E, PCGF3, HDAC6, VPREB1, ZNF827, ADGRG2, MAPK4, ANK2, CITED1, PDE6B, MFSD6L, IFT122, KMT5B, BTNL2

Transcription factor: HIF3A (hypoxia inducible factor 3 subunit alpha)
